# PMC4445728 F1

Organism: Homo sapiens
Source: Enrichr library PFOCR Pathways 2023
Set type: genes read from a pathway figure of a published paper
Resource: https://pfocr.wikipathways.org/

Genes (12):
- APC (APC regulator of Wnt signaling pathway)
- IFNG (interferon gamma)
- IL10 (interleukin 10)
- IL21 (interleukin 21)
- IL22 (interleukin 22)
- IL22B
- IL4 (interleukin 4)
- IL9 (interleukin 9)
- STAT3 (signal transducer and activator of transcription 3)
- STAT4 (signal transducer and activator of transcription 4)
- STAT6 (signal transducer and activator of transcription 6)
- TH (tyrosine hydroxylase)

Study: PMC4445728
